Organism: Homo sapiens
Source: Enrichr library Achilles fitness
Set type: genes whose shRNA knockdown changes the fitness of a cancer cell line more than in other lines
Resource: http://www.broadinstitute.org/achilles

Fitness increased (116):
DLG4, DRP2, ALDH1A3, ARHGEF1, S100A7A, TPM2, NUDT13, ZNF521, EDA, RNASE8, MMP14, EGLN2, GNAI2, HNF4G, INA, NEUROG2, RNF7, PLXNA4, KCNE1, NRIP3, UTP4, SOX30, TNK2, MYO18A, INKA2,
USP20, FOXO3B, CHRNA1, ARSF, PAX8, TNS3, NUAK1, H4C16, NT5M, CSK, CAMKV, NELL2, PRR15L, GLS2, IKZF2, OR2G3, MVD, CLDN18, INSM1, TCEA1, RAB35, NME6, NME1, MED16, RPS6,
CDH5, INSM2, GUCA1A, MPO, NINJ2, PLK4, MTMR14, EPS15, ZNF692, CDKN1C, ITGB3BP, SACS, RNF39, FCGR1A, GUCY2C, PSME1, ELAVL1, FOXL1, PIK3R6, POMC, RYR1, UBE3A, IGFBP5, ZNF79, CCDC12,
RND3, DOP1A, BAZ2B, OTUB2, ZNF775, ATP6V0E1, PLXNB2, MAPT, RSAD1, BCR, SLC10A1, NRAS, PURA, RASA2, PRPSAP1, USO1, MITF, MKRN1, MICA, NSD3, ROCK2, ARHGAP20, STK35, RYR2, CYB561,
FGF13, PRDX6, MINK1, UBE2I, SLC6A10P, FBXL20, TAS2R5, CALML5, HIBADH, NUP155, PRPF18, HOXC10, ESRRA, PSMB5, FOXO3, ARID1B

Fitness decreased (212):
FOXM1 MRPS28 DLST NDUFA11 PHLPP1 CYP3A7 NDUFS7 CABP1 EEF1A1 IDE MMP26 SELE SP3 AIFM1 UBR5 ATP5PD PNPT1 SLC25A3 SUZ12 THAP12 PSMD3 EPHB1 NDUFA1 HUWE1 NDUFB7
MRPL12 DDB1 COX7C MYCBP2 DHX16 SLC25A12 NDUFS1 FBXO21 CLASP1 SNRPF KRTAP23-1 TFRC RBMXL1 CSE1L MAD2L1 DHX30 SERPINA4 TEX30 FAF2 BIRC5 IARS2 RBM39 PSMC5 ADSS2 SNRPD1
ATP2A2 MED1 GPR83 GPS1 PSMA4 EIF4E NOTCH3 DDX46 SEC13 REXO2 SNRPB CASP8AP2 PRPF8 NDUFA10 TGIF1 COPE ARIH1 CAPZB MYL12B ACTB FUBP1 MLC1 MYL12A POU5F1B NCAPD2
POM121 NFX1 EIF2B3 RBMX CAND1 RHEB RARS1 CDC25B ELAC2 OAZ1 DNM1P46 RALBP1 IGF2BP1 CYP3A4 LSM3 PRPF31 NUP98 CUL3 UGCG MAT1A SOD1 PFAS CHRFAM7A P2RY8 ADSL
NPM1 LOC728554 EZR KISS1 USP5 SNRPB2 TOMM40 PPP1R12A PHB2 PSMC4 FAM120A RBM47 EP300 PLXNB1 PEX1 PEX5 RNF34 NDUFV1 FBXW11 RPS12 ZNF676 ARNT HCCS ATP5PO EIF2B4
PSMB1 ETNK1 SF3A2 PDILT ATP5F1A KCMF1 TP53BP1 ITGA4 UBC LDHB NDUFA9 COPZ1 SF3B1 PSMD13 SRP19 CLSTN2 TFG H1-7 NDUFAB1 MED9 MIS18BP1 TPK1 RRM1 AKT2 HGS
NAA15 COX6B1 COX11 THOC3 EIF2B2 CYP3A7-CYP3A51P RPS15 MAP3K8 FUS RREB1 SUGT1 PSMB3 PSMD12 CTR9 POLG2 NUP153 PLSCR2 UBA1 SMC1A PSMA7 TMED2 HSD17B10 BHLHE22 HSPA8 TXN
NEK2 CCT2 RNF168 HSPD1 RPAP1 PPP1CB CNKSR2 RPL34 RANBP2 FOXK1 CTNNBL1 ZNF43 EIF4A3 CYC1 LSM6 MON1B PIK3CB CHEK1 TCOF1 POLR2A TOPBP1 RAB10 RAD17 CDK2 BAG6
ASH2L PAFAH1B1 DDX17 NAT10 NDUFB8 PPP2CA UFC1 GPN3 MRPL38 UBE2L3 POU5F1 PHB1

Gene list: HCC70-breast
